Mitochondrial DNA Replication and Transcription
Homo sapiens, Enrichr library Elsevier Pathway Collection

Set type: genes taking part in a curated pathway
Resource: http://www.transgene.ru/disease-pathways/

Genes (18):
TFAM, POLG, RMRP, POLRMT, SSBP1, DHX30, MTERF1, MRPL12, TWNK, PPARGC1A, PTCD3, MT-RNR1, TFB1M, MTERF3, ENDOG, TFB2M, LONP1, POLG2
